# Unresponsive To Tactile Stimuli (MP:0001491)

Organism: Mus musculus
Source: Enrichr library KOMP2 Mouse Phenotypes 2022
Set type: genes associated with a phenotype
Resource: https://www.mousephenotype.org/

Genes (48):
Abca1, Ap4e1, Arhgap33, Axin2, Bbox1, Bcl7a, Bicdl1, Cacna1s, Ccnt2, Ckap4, Cox5b, Ctdspl2, Dbn1, Dst, Edem3, Exoc6, Fam13b, Fbxl16, Fgf3, Fmc1, Fmnl3, Foxj3, Gramd1b, Hmga1, Kif1b,
Kif5a, Memo1, Npas3, Nr1d1, Nxn, Orai1, Patl1, Phgdh, Pptc7, Psen1, Rnf38, Smarcad1, Smdt1, Acat2, Stmn2, Tfeb, Tmem132a, Trib1, Ublcp1, Usf3, Vps37d, Vps4a, Xpot
